microRNA set: GNB1
Species: Homo sapiens
Database: miEAA, miRTarBase mature

microRNAs (46):
hsa-let-7b-5p hsa-miR-1-3p hsa-miR-101-3p hsa-miR-103a-3p hsa-miR-106a-5p hsa-miR-1227-3p hsa-miR-1252-5p hsa-miR-1277-5p hsa-miR-1287-5p hsa-miR-132-3p hsa-miR-15a-5p hsa-miR-15b-5p hsa-miR-16-5p hsa-miR-17-5p hsa-miR-195-5p hsa-miR-212-3p hsa-miR-218-5p hsa-miR-2278 hsa-miR-2392 hsa-miR-302a-5p hsa-miR-3064-3p hsa-miR-3120-3p hsa-miR-3135b hsa-miR-3138 hsa-miR-324-5p
hsa-miR-3907 hsa-miR-3928-3p hsa-miR-424-5p hsa-miR-4433a-3p hsa-miR-4520-3p hsa-miR-4524b-3p hsa-miR-4533 hsa-miR-4768-3p hsa-miR-4795-5p hsa-miR-493-3p hsa-miR-497-5p hsa-miR-5692a hsa-miR-582-5p hsa-miR-589-3p hsa-miR-6125 hsa-miR-6501-3p hsa-miR-6838-5p hsa-miR-766-5p hsa-miR-874-5p hsa-miR-889-3p hsa-miR-891a-5p
